Disease: Large head (disorder)
Species: Homo sapiens
Database: DisGeNET, all sources
UMLS: C2243051
Class: Finding

Score 0.1 to 0.3 (64):
BRAF, CAMK2A, COL6A1, CREBBP, CYP27A1, DNM1, FBN1, MTOR, GCDH, GFAP, GLI3, GRIN1, GRIN2B, HRAS, MEFV, NF1, NFIA, NFIB, NPHS1, PIK3CA, PMS2, PPP2R1A, PPP2R5D, PTEN, PTPN11,
RPS6KA3, SCN8A, SMARCA2, STXBP1, ABCC8, SURF1, DNAH11, SYNGAP1, BRSK2, FIBP, TMEM94, AKT3, ABCC9, ZMYND11, MLC1, BICD2, SATB2, SZT2, ADNP, CIZ1, AUTS2, AHDC1, ANKRD11, KMT5B, RIN2,
TRIT1, ASXL2, KMT2E, GATAD2B, ARID1B, NSD1, UPF3B, GNPTAB, TICRR, HGSNAT, HEPACAM, FAM177A1, UNC80, KIF7
